pathway-restricted SMAD protein phosphorylation
Homo sapiens, miEAA, miRPathDB GO Biological process mature

microRNAs (11):
- hsa-miR-200c-3p
- hsa-miR-21-5p
- hsa-miR-422a
- hsa-miR-144-3p
- hsa-miR-199a-5p
- hsa-miR-574-3p
- hsa-miR-590-5p
- hsa-miR-135b-5p
- hsa-miR-27a-3p
- hsa-miR-541-5p
- hsa-miR-130a-3p
